Compounds and their targets, Probes & Drugs
Organism: Homo sapiens

GR138676: TACR3 (antagonist; biochemical pActivity 6.0)
SAREDUTANT: TACR3 (antagonist; biochemical pActivity 6.2); TACR1 (antagonist; biochemical pActivity 6.35; cellular pActivity 6.16); TACR2 (antagonist; biochemical pActivity 9.55; cellular pActivity 9.3; drug target)
PD 154740: TACR3 (antagonist; biochemical pActivity 6.24)
GSK-172981: TACR3 (antagonist; biochemical pActivity 8.0)
PD 161182: TACR3 (antagonist; biochemical pActivity 8.15; cellular pActivity 5.85)
FK-224: TACR3 (antagonist; biochemical pActivity 8.3); TACR1 (antagonist; biochemical pActivity 7.9)
SB 235375: TACR3 (antagonist; biochemical pActivity 8.7)
PAVINETANT: TACR3 (antagonist; biochemical pActivity 8.7; cellular pActivity 8.8; drug target)
GSK 256471: TACR3 (antagonist; biochemical pActivity 9.0)
SSR-146977: TACR3 (antagonist; biochemical pActivity 9.6)
GR 159897: TACR3 (biochemical pActivity 4.7); GLP1R (cellular pActivity 5.12); TACR2 (antagonist; biochemical pActivity 8.65; cellular pActivity 9.5)
PD218797: TACR3 (biochemical pActivity 5.65)
NALPITANTIUM CHLORIDE: TACR3 (biochemical pActivity 5.97); TACR1 (biochemical pActivity 9.51)
SSR240600: TACR3 (biochemical pActivity 6.69); TACR1 (antagonist; biochemical pActivity 11.21; drug target); TACR2 (biochemical pActivity 7.62)
SB 414240: TACR3 (biochemical pActivity 6.71); TACR2 (antagonist; biochemical pActivity 9.0)
PD218818: TACR3 (biochemical pActivity 7.11)
SENKTIDE: TACR3 (biochemical pActivity 8.16)
CS-003: TACR3 (biochemical pActivity 9.14); TACR1 (biochemical pActivity 7.68); TACR2 (biochemical pActivity 8.51)
PD242348: TACR3 (cellular pActivity 5.48)
PD241999: TACR3 (cellular pActivity 5.68)
PD218822: TACR3 (cellular pActivity 5.78)
PD218737: TACR3 (cellular pActivity 6.0)
PD218796: TACR3 (cellular pActivity 6.3)
PD218747: TACR3 (cellular pActivity 6.34)
PD242315: TACR3 (cellular pActivity 6.45)
PD180688: TACR3 (cellular pActivity 6.58)
PD242980: TACR3 (cellular pActivity 7.15)
AZD-7624: TACR3 (cellular pActivity 7.48)
PD181463: TACR3 (cellular pActivity 7.5)
PD243375: TACR3 (cellular pActivity 7.58)
SB 222200: TACR3 (cellular pActivity 8.0)
BAY-364: TAF1 (biochemical pActivity 4.86)
CeMMEC13: TAF1 (biochemical pActivity 5.7)
GNE-886: TAF1 (biochemical pActivity 6.21; cellular pActivity 5.85); BRD9 (cellular pActivity 5.8); CECR2 (inhibitor; biochemical pActivity 7.59; cellular pActivity 7.12)
FM-479: TAF1 (biochemical pActivity 6.77)
UMB-32: TAF1L (biochemical pActivity 5.89); TAF1 (biochemical pActivity 6.25); BRD4 (biochemical pActivity 6.23)
D-Sedoheptulose-7-phosphate (barium): TAL (substrate; covalent)
PD193841: TALA (inhibitor; covalent)
Fructose -6-Phosphate: TALB (inhibitor; covalent)
TAO Kinase inhibitor 2: TAOK1 (biochemical pActivity 7.3); TAOK3 (biochemical pActivity 7.3)
